Factor: ARNT (aryl hydrocarbon receptor nuclear translocator)
Organism: Homo sapiens
Source: GTRD 20.06 (part 4 of 6)
Method: at least one ChIP-seq meta-cluster of the factor in the promoter, -1000 to +100 bp from the transcription start site

Bound genes, continued:
LINC00954, PSD4, ZNF225-AS1, ENSG00000227973, LOC101926907, LINC01569, SKP1, CCDC125, TRMT2A, ELOA-AS1, ENSG00000259023, ENSG00000226066, SLC9B2, RNU1-78P, ST6GALNAC2, TPRN, LGI4, SNORD12C, CPO, ENSG00000231471, LOC100419830, CTCFL, FOXL2, FLVCR1-DT, CASZ1,
ENSG00000228274, ETFRF1, CSMD2-AS1, TAF11, AC011507.1, SYT7, RAPH1, CGGBP1, B3GNT4, GPR155, CCDC162P, AC131210.1, UBN2, NPM1P48, KPNA1, WDR44, PHLDB2, RPS4XP4, CYP46A1, MSH6, COPS2, LOC124904715, ELOVL1, ZNF250, ENSG00000237263,
TBC1D9B, RPS27A, C1QL4, SLC12A2-DT, MIR132, F3, ENSG00000229334, RNU6-166P, KLHL17, GEMIN8, MRPL4, CEACAM16-AS1, AC100778.2, CSDE1, STATH, RBM7, GTF3C3, TK2, CENPP, IRS1, DPH5, ENSG00000196741, SULT1A1, AL359397.1, FAM53B-AS1,
WWC3, AC145285.3, YTHDC2, CCND3, RNF10, MIR6842, PHF7, ENSG00000226034, AC244093.4, USP42, UEVLD, HOXB3, RAB11A, LINC00964, PRELID2, FUBP1, MRPS27, SNX21, NATD1, CLTC, RSU1, ENSG00000268465, B9D2, AL161793.1, NIN,
EFCAB14, LOC124905119, SH3BP2, RNU6-1184P, PTPRU, UTP14A, POM121L2, TMOD1, UQCR10, RPL27A, KPNA5, PRSS12, SHLD3, ENSG00000231920, GTF2IP3, ENSG00000263648, TTC1, SMIM2-AS1, MS4A14, GCK, ENSG00000279768, LHX2, RPSAP20, LOC101927609, LOC122526780,
LSMEM1, CKAP4, AL139424.1, ARNT, ASB16-AS1, NDUFA8, MAFG, RFX7, MMS22L, AC093903.1, KIF26B, ENSG00000240790, ENSG00000261423, ENSG00000248993, HPCAL4, NRG3, AC090844.2, SLC7A6, CNIH3, ZNF485, ENSG00000255222, RANBP6, ENSG00000255139, SYNC, LEPROT,
GPBP1, EIF3F, DDC-AS1, RNU6-141P, ADAM9, AGPS-DT, ELAPOR2, POM121C, ATRAID, TRIB1, CSNK1A1, OR2M2, TRNAU1AP, PSMA5, TTLL9, LINC02613, CCDC3, DDAH2, ENSG00000130703, ARPC1BP1, MAST1, AL513324.1, YAE1-DT, FAM170A, ZCCHC4,
ENSG00000266575, HCCAT5, TXNDC12, ENSG00000257839, VPS45, NSMCE3, MRGPRX3, ENSG00000230124, SUCLG2, CAD, GTF2A1, ING1, SLC4A2, AL356753.1, PIK3CA, KNL1, LPP-AS2, FLNB, IQGAP1, TIMM13, ENSG00000272250, VN1R13P, TAF1A, ABCB5, RN7SL558P,
NAB1, OR13I1P, ENSG00000280002, ABCB11, SQLE, LOC124900438, NRDE2, LINC01743, GRB10, ATP5F1C, ZNF875, DDX21, SRRM2-AS1, ENSG00000115239, RNA5SP364, ANP32A, PSMG1, ATG9A, DSE, RN7SL2, SRP54, SCRIB, DARS1, CDC40, WDR33,
ENSG00000260479, AIF1L, NUBP1, RNA5S17, UBE2E2, OR4A1P, LOC124900285, CHD2, PTTG1IP2, RPS27, SPAG8, ENSG00000204685, MST1, MAPRE1P3, CIBAR1, CFAP418-AS1, ENSG00000217862, ENSG00000164393, HUS1, EML3, MIR4458HG, RPL21P57, CECR2, PRPF38B, SYNJ2,
BCL2A1, GIGYF2, RNF152, MTATP6P31, EMC3, SMAD3, PNPLA7, SMCP, AC080013.5, ENSG00000234685, UBL7-DT, ENSG00000279844, PIGBOS1, ARRB2, MTA2, HPCAL1, P4HB, ZNF7, KRT8P3, YIPF7, ZBED5, AKT3, IL23R, RRP15, C7orf57,
LPO, ENSG00000279430, TULP4, ZNF446, DBNL, GLMN, NDUFAF4, ENSG00000275163, SIAH1, ENSG00000234680, CTSS, PGAM5, ENSG00000199975, LOC101928618, ENSG00000253677, AC010319.3, FTO, PARN, COG2, KSR1, RORC, ITGB5, AKAP8, CCRL2, AC022098.4,
PSMB8, SNRNP200, CREB3L1, SMKR1, CCDC148, BBS2, AC016168.1, EPC1-AS1, GPC2, LINC03023, METTL18, ALG3, SLC35A1, AC105450.1, ALKBH6, ENSG00000214289, ENSG00000225774, AC103719.1, S100A12, ENSG00000238223, RN7SKP27, OR14A16, HIVEP1, EPS8L2, ACTE1P,
XK, IGKV1-5, RNU6-519P, ENSG00000233028, FBXW8, FAP, ENSG00000273249, LOC124904769, DIMT1, CTDSP2, ENSG00000253819, PDLIM7, CLEC20A, AC084018.2, SUN2, SEPTIN14, MRPS21, RB1CC1, AL353811.1, TXNL4B, PCGF5, NSMAF, BET1, NDUFB7, AL355526.1,
CSRNP1, ENSG00000184220, ICA1L, ADAM7, CRYZ, WDFY3, ANKRD63, DNAJC4, CFLAR, ILF2, TTK, PPP2R5A, AL162591.2, RN7SL334P, RN7SL222P, RLF, HTD2, PIP4P2, SSR2, EPHA3, RBM22, RNU6-283P, AC244021.2, ENSG00000249876, SAMD4A,
NFE2L2, RAB18, ENSG00000270987, ENSG00000232474, ENSG00000280032, NT5C2, ATPAF2, ENSG00000233047, LOC101928295, ARPC2, VILL, LOC102724768, SLC9C2, SNAI1, TWF1, LINC01089, ZNF76, MT-TQ, SGSM2, RPL9, SLC51B, ENSG00000256650, SNORD27, USP43, CBX3P2,
CIB1, RPS28P8, ENSG00000279744, ENSG00000249216, WRAP53, PSMA6, MIB2, YWHAG, ISLR2, SDCCAG8, LINC03034, ENSG00000256971, ULK3, ENSG00000229949, DBP, MIR638, AC093512.1, GET4, LUZP1, RNU1-94P, PI3, RNU4-83P, CFAP61, ENSG00000271086, RNA5SP147,
GMFB, PIGW, CHD9, ZFHX4, ATF7, CABLES1, RNU6-231P, NCOA6, N4BP2, TMEM127, PRKCA, MYCBP2-AS1, AGMAT, ZC3H7A, RPL31P48, ENSG00000254635, ZNF25, DSCAM, TES, MIR7849, TGFA, EIF1AD, ZYX, NOL7, TPTE2-AS1,
FGF14, NDST1, CTBP2, EIF3B, VEGFA, XXYLT1-AS1, TUBB3, MMADHC-DT, LIMA1, HAMP, CYP1B1-AS1, POLR3G, AC091887.1, LYPLAL1-DT, ZC3H11A, APOM, SIPA1, PHF13, MSANTD3, SNORA73A, TTC36-AS1, AGER, C7orf25, MIR1205, CHRNB1,
SLCO5A1-AS1, CDKL5, AGBL4-AS1, PIGB, NELFB, MRPL32, RPL17-C18orf32, ITGA5, WDR7, HERC3, MIR583, FARP1, CDC42EP4, NDUFA9, UCN2, ENSG00000231210, MAFA, TMEM141, RASGEF1B, RERGL, ENSG00000237004, AC096920.1, AC117394.2, C11orf68, MARK3,
SNAPC5, ATP5MF-PTCD1, FABP5P3, KNG1, H1-3, PMEPA1, JKAMP, LPCAT1, KCNQ2, MIR584, ARL2BP, KRT18P26, ENSG00000181355, ZNF566-AS1, SMARCD1, RPL27AP3, RPL31P33, HAL, SFMBT2, ENSG00000260735, ENSG00000254979, DDX50, MAN2C1, ENSG00000277119, RAB7B,
AC140847.1, CCDC150, FAM117A, VTRNA2-1, U2SURP-AS1, PRDM8, VTI1B, KCNMB2, KIF3B, RSRC1, ZNF106, ENSG00000271853, CIMAP1B, SPAG4, ITGA9, HNRNPD, FRG1HP, ALYREF, SYNE1, AC120024.1, MBD3, FP565171.1, ENSG00000258477, GORASP2, TDRD9,
MRPS15, AC010542.5, PLSCR4P1, ATF1, ENSG00000264668, ALDH4A1, LOC100132659, PSMC4, PDE4DIP, ENSG00000279397, LINC01554, STEAP2-AS1, CRB1, LOC100130731, BBX, AC010894.3, DYNLL2-DT, ENSG00000251535, ANGPTL2, RNU6-408P, POLA2, CLMN, FAIM, GLS2, ADAM33,
LINC02054, ATP8B3, ABHD16A, GPR176, Z99943.1, SLC2A8, AC008906.2, CDK5, MIR5093, PRRC2C, RRBP1, MLST8, EPDR1, ADGRE3, SAP18P1, BOLA3-DT, ATP6V0C, CDH23, UTP15, SHB, PIK3R3, PIH1D1, TMEM150A, AC004895.1, ENSG00000267166,
EYA1, TUBB6, BIN2, DDX6, CYB561D2, SYNPR, PAM, MTND4P6, TMEM219, ENSG00000112541, RABGAP1L, GRB14, COMMD8, COXFA4P4, HNRNPUL1, COX10, ENSG00000279166, PMPCA, FGF12, PALM2, WTAP, AL022318.1, P4HA3, GCAT, AL356441.1,
PRDX2, FHIP1A-DT, RPL34, RASGEF1A, CAPZA1, ENSG00000279341, ZNF232-AS1, RMP24, KRTAP10-4, MAPK8IP3, RPL26L1, ARID5B, EFCAB13, RPL7P30, TOM1L2, N4BP3, CITED2, ZHX3, PNO1, C15orf40, ZNF334, CYSTM1, ENSG00000186854, PIN1, H2AC10P,
CEBPG, SMG8, PLSCR1, ENSG00000231750, NFKBID, PDIA4, TSSK3, TOGARAM1, ENSG00000279320, RN7SL586P, TFDP2, SMUG1, ENSG00000244641, ENSG00000234036, WNT5A, ENSG00000244142, KRTAP5-1, ORAI1, ENSG00000257379, TNPO1, IGLL1, RNA5SP283, MTND4LP23, ENSG00000249934, GET1,
LINC02614, SMIM35, LOC124900202, LMBR1L, CTDP1, RNU5B-1, CUL4B, LINC02226, IFT74, TMEM132A, GABRG1, RRP1, UBE4B, KLC1, ENSG00000223353, ENSG00000279415, ENSG00000179082, ARMH3, AC018761.2, FZD1, ADPRH, CASP7, AC139149.1, PCSK1N, ENSG00000254456,
CAMK1, CDH23-AS1, ENTPD1, ACOT7, PLCH1, DCAF13, RUNX3, ENSG00000254275, OR8B6P, ZNF75D, LINC02742, ENSG00000226473, AC098859.2, MAP2, TMEM9, CELSR1, NME9, TMEM92-AS1, CDC34, SCARB2, FGFBP2, AC009570.1, ENSG00000235166, ENSG00000158169, ECI1,
RASSF4, ITGB1-DT, ATG13, MED17, SYNGAP1, LINC00473, TP53BP1, PABPC4, ZIC2, SETBP1, COTL1, MAK16, CFLAR-AS1, EPHB3, ENSG00000278151, DPYD-AS1, ENSG00000258592, ENSG00000256028, NEMP2-DT, ENSG00000240875, UST, ZNF3, NIP7, HIPK3, ENSG00000225264,
STPG4, RMDN2, AL358115.1, POLR1C, RRAGB, EHHADH, C1orf35, MIR3686, AC074031.1, RALGAPA1, RPL22P18, ENSG00000225742, LOC105375610, RHOBTB2, AL136982.7, ENSG00000254233, XRCC5, RPS11, ENSG00000261717, AC107463.1, NUCKS1, ENSG00000253320, MTND5P28, CHD6, SASS6,
PDP1, OBSL1, ITPR1-DT, LOC105373974, PCOLCE-AS1, DICER1-AS1, LOC124900883, PDCD2L, PRSS23, RAD50, ENSG00000264662, ZNF689, MRPL44, LOC124904441, MYL12B, GRB2, AL135905.1, SERPINA3, ENSG00000231561, RN7SL820P, AF127936.1, FKBP2, GATA6-AS1, HS3ST5, RNVU1-28,
GSDMC, TIMM17A, RPL31P58, ENSG00000233858, OR10J2P, ENSG00000279583, ENSG00000234494, AC068790.9, ENSG00000263063, TNFRSF25, KANK2, AC005253.1, TMED7, USP47, CEP78, MSS51, FBH1, RBM24, LOC102723536, ENSG00000254010, ARMCX6, ENSG00000233333, AL662797.1, ENSG00000206828, SCAF8,
TEX14BP, PYCR2, CLK3, ENSG00000279126, SLC39A7, LMO7, RIC1, TSPAN10, ENSG00000272146, ENSG00000230860, SOX6, HNRNPA3P9, RPL32, PPIC, HSD17B1-AS1, AC243829.1, ENSG00000248676, ENSG00000251079, ATXN7L1, CNNM3, ENSG00000224807, GPAT3, RBL1, AC111149.2, AC008687.3,
USP30, ENPP3, AC097504.2, PRP4K, AL133343.1, FOXN3-AS1, SERGEF, CLHC1, TEX51, ENSG00000217331, ENSG00000280333, SELENOF, PHYKPL, ENSG00000225770, ENSG00000279988, MYOF, ZNF286A, ZFAS1, ENSG00000224311, PEBP4, MRAS, ETV5, RNY1, APRG1, LINC02167,
KIFC2, EIF4EBP1, LPGAT1-AS1, MARCHF7, AL353771.1, GATAD2A, USP20, TM2D2, OR5B15P, ENSG00000255339, CCL2, FAM3C, SLC25A51, BTBD1, AL391497.1, ENSG00000279140, SGMS2, RUNDC3B, RN7SKP266, SNORD116-17, AFG1L, ENSG00000239256, ENSG00000259066, SH3TC2-DT, GBX1,
RBM17, ENSG00000279705, PPP1R18, VIM-AS1, AC136424.2, DCANP1, ENSG00000267422, PCF11, RAP1GAP, HIP1, TTC39A-AS1, LIG3, PPP1R35, DALRD3, INTS10, SQLE-DT, HSPD1, SCOC, KBTBD6-DT, SSH2, TNKS2, AC078880.1, TRIB2, DDX25, C8orf74,
YIF1B, DUBR, RAF1, GLI1, SLC9B1, CIB4, ENSG00000268804, TEF, ABCF2P1, AL021393.1, RNA5SP220, MALSU1, SEPTIN11, SNRNP25, ICAM4-AS1, DEFB1, HTR3B, SMC3, KIAA0753, HPGD, FUBP3, AL353803.4, AFG3L1P, TAOK2, TCP11L1,
MIR6821, INSL4, RNU6-948P, NOL4L, ENSG00000228432, GSTM4, SIX4, ENSG00000229820, CRYZL2P, AC025437.3, EPS15, CTTNBP2, ENSG00000228007, AIRIM, OTUD6B, LINC02358, PCBP1, CHKA, ENSG00000205534, TTC9C, ZBTB43, APH1A, PBX4, UGT2B15, REL,
TIGD1, COPRS, RN7SL1, MYL6B-AS1, LINC01010, JDP2, CFAP20DC, CACNB4, BRK1, CLEC16A, HDLBP, PRPF39, VGLL4, AL121906.1, CA13, RN7SL591P, HSD17B7, ERVV-2, TIMM29, MIR933, CDH15, ICE1, RAB33A, TMEM135, LINC02981,
TPD52, CIDEB, ZNF764, C1orf74, E2F1, BLMH, LYPLAL1, ENSG00000235282, RNU1-38P, ENSG00000231280, ARL1, ENSG00000276140, ZNF14, EVPLL, AL137060.3, RBX1, MRPS14, H2AC21, MT-TS2, PEPD, UMPS, PIK3C2B, TMEM263-DT, AC004854.2, PELP1,
EHMT2, PLXND1, AC005703.1, AC005229.4, LINC00310, AC087439.1, ENSG00000229666, SNRNP48, SLC41A3, BICC1, SLC15A4, CDK20, BAZ1B, ENSG00000270136, CREBL2, UBAP2L, C1orf21, MATCAP2, ITGA4, ENSG00000274322, WWTR1-AS1, RPN2, NRP2, LINC02945, ENSG00000255875,
OR10AA1P, AAK1, MT-CO1, MIR4645, 5S_rRNA, HMOX2, TSPAN3, CEP19, AC020558.1, RNF212, GOT1-DT, RPL32P26, RNF14, OR8K4P, TTC23L, SORBS3, AC007610.2, COPZ2, ENSG00000255457, LGALS3BP, ENSG00000250299, GANC, CHRNA4, ENSG00000254860, CES2,
CELA1, IFNGR1, ENSG00000279429, TNFSF11, AC013394.1, PRB3, CD276, RN7SL824P, RPS15A, LOC105370792, GYG1P1, SERPINI1, ANKH, ENSG00000280426, ZAR1L, ENSG00000224032, PRKCI, UBR1, CLCN3P1, AC010654.1, IZUMO3, HS3ST1, GOT2, PIK3C3, ENSG00000279748,
ENSG00000250862, HIKESHI, SMG1P7, KATNAL1, GRM4, MIPOL1, GLI4, PPIH, REPS1, RPS29, COG8, ARHGAP1, CYCS, TLE1-DT, DEFA9P, ABRAXAS2, AC011990.1, WFDC1, ENSG00000258689, ENSG00000257433, SNORA29, SH3TC2, ZNF830, COMMD9, SF3A3,
ZNF225, MTA1, MTMR10, NUDCD3, ENSG00000261420, TAF15, XKR4, MOGAT1, ENSG00000283515, BUB3, ENSG00000270367, CLN5, OSBP, ZBTB47, KLRK1-AS1, ZNHIT1, AACS, MINDY1, LINC02735, LEMD2, HAS2-AS1, PDK1P1, AC023442.3, HMGCR, SACK1F,
ENSG00000260724, CDRT4, MAP1S, CHCHD5, LINC02777, SIRAL2, MIR607, ZNF782, LRRC3-DT, BCRP2, TCTN1, ENSG00000234678, AC079340.1, MBOAT1, ENSG00000271040, CLTA, MPHOSPH9, RNF111, HERPUD2-AS1, BCAR1, CDA, HEMK1, ZNF341, MIR4493, LSM2P1,
RHEB, REL-DT, SPR, EARS2, BEGAIN, LINC00540, MYDGF, RPRM, MIR1245A, AFP, RPL13P5, SLC50A1, GATA3-AS1, ENSG00000187481, BUD13-DT, PTPN3, ZFAND6, PPFIA2-AS2, ENTR1, PRRT1B, ADCY5, PDE4D, POLR2F, C19orf12, DRG2,
SEMA3E, UBA5, APLP2, LOC105370941, HOXA5, THAP8, ENSG00000271616, COX6A1, SLC25A10, CETN3-AS1, SIK3, TPM1, LOC107986375, LINC01553, MRPS31, OR2H4P, MYO1B, ATP13A1, SCRT1, ENSG00000261485, GSTA9P, LINC01619, PACS1, LRRC4C, LAMC1,
AC037450.1, HDAC9, RPS9, TRMT61A, AC105219.2, LOC440180, HTRA2, NPHP3-AS1, SIM1, TCIRG1, FAM187A, EIF4EBP2, SGTB, COL8A2, SNCAIP-AS3, THAP1, CHMP4C, CTDSPL2, STEAP2, AC093599.1, AL356414.1, WDR41, PSMB9, TMEM222, ETNK2,
AC012065.4, VAMP7, C3orf85, GPHRA, GCSH, ENSG00000238131, AC100801.1, BHLHA15, NR1D1, MIR5690, STX12, NBPF25P, RPS10, ENSG00000263460, ENSG00000257048, AC140118.1, SPPL2A, AC023347.1, LTN1, ENSG00000223867, ENSG00000111780, PLGRKT, AC007029.1, KDM7A, LAMB4,
ZDHHC6, SPNS2, TTC4P1, ADGRL1-AS1, GRSF1, NIPBL, ENSG00000233492, TCEANC2, ZCWPW2, RNF149, HSCB, RAD51B, PSMA1, GGPS1, LOC124902769, TPCN1, KCNMA1, FGGY, LMO4, AL445647.1, PARD3B, TMEM131, ELMOD2, GYPA, RABL6,
SPOPL, MEIG1, ENSG00000262262, ENSG00000253882, NTAQ1, ENSG00000226822, TOM1, SNAPC4, WRN, PGD, ABHD14B, GARNL3, CDCA4, ARMCX5, RMI1, SOCS4, NLGN1-AS1, LINC01775, HSF4, SARS2, ENSG00000231764, ENSG00000278912, NDUFAF3, RAPGEF5, PROS1,
ABITRAM, RNF135, MEAF6, FAM50B, TBC1D22A, DDX11-AS1, ENSG00000279863, LINC02191, AC005695.2, ENSG00000245904, AC099508.1, EXOSC5, SYT10, ADNP2, UNC5A, UBE2I, TSC22D2, DOLPP1, SLC35E2B, PLEKHG2, TMEM68, RRAGC, ENSG00000272894, SPTBN4, GLYR1,
AC023302.1, AC106028.5, AL592494.2, SNAI3, RNU1-56P, TANC2, WDR37, CLIP2, HNRNPC, MIR6833, BRD10, AC010913.1, CD44, SNF8, CD99P1, EMC8, CCNE2, ALG5, AC084365.1, DLGAP1, SLC24A1, WDFY1, FAR1, STAMBP, ZFAT,
STARD3, ITPK1, ZFYVE9, ZMAT3, ENSG00000256837, POLR2F-AS1, AC010528.1, ADSL, FOCAD-AS1, PTPRD, EGLN2, CCDC38, MDGA1, ZDHHC13, ENSG00000258829, PACSIN2, ALDH3B1, ALDOC, VPS37C, NFKBIB, TNC, TRIM38, ANKRD13A, TMEM14A, SPRYD4,
LINC01607, NPRL3, CNTNAP1, SRCAP, CISD2, SYCP3, TNS2-AS1, LOC101927793, ZNF603P, ZNF778, TATDN2, DCDC1, SHC1, PTGR3, FBXL4, ZBTB1, CFAP96, RNU6ATAC39P, TLL2, LRP6, ENSG00000279590, AC016590.3, FZD9, CMTR2, GRB7,
SNORD114-22, ENSG00000272916, SACK1D, AC027277.2, NDUFA6-DT, AP1S3, C1orf21-DT, OXNAD1, CFAP91, LRRC41, AL118558.3, KLHL12, PDGFB, PDE8A, WDR74, MTND4P35, DLC1, PDE7B, ENSG00000261471, ENSG00000270069, WDR4, WDR81, CDH16, ENSG00000248461, IGHV7-34-1,
BNIP3P20, RPS19BP1, TMEM268, ENSG00000255439, AC015802.4, ENSG00000238755, PILRA, TPM3P9, PARP12, CLSTN3, AC009086.2, RNU6-1311P, MLLT11, ENSG00000258777, WDR5B-DT, ENSG00000240562, DDX1, MCM7, RHBDF2, GPC1-AS1, PKM, ENSG00000163602, UBE2G2, RNPEPL1, CHD1,
PRPF8, AL158207.2, MUCL1, DDX39B-AS1, ZNF385C, ENSG00000141858, ENSG00000226522, AC022778.1, PTPDC1, GASK1B, ENSG00000276784, PUSL1, KRT8P12, ENSG00000272438, AL139807.1, LOC105374645, LYN, ELOVL2, SURF6, RPL37, DNAJC27-AS1, ENSG00000251585, IP6K1, SERPINE1, GPRC5B,
AC114956.1, MAD2L2, DENND3, PPP2CB, CYB561A3, SNX14, OSBP2, WHR1, ENSG00000268750, AC023194.3, CHMP2B, INSIG2, AC137735.1, HMGB3P22, LOC105372753, FAM41C, SNED1, SNORD114-23, RNA5SP115, GJA3, RTN2, LRRC27, PTEN, NSUN6, TSNAX,
LOC100130331, PEX1, HERC5, ITPA, ABHD18, PTPN9, CRELD1, DEAF1, CLN8-AS1, RPL21P18, TM4SF4, EEF1AKMT3, NUF2, C14orf132, ITGA3, SBNO1-AS1, ENSG00000224484, MIR4692, AC087752.3, SLC25A24, BFSP1, TRAV13-2, TRANK1, CILK1, ENSG00000175841,
RNU6-441P, CAP1, TCF4-AS1, ENSG00000225413, AL445490.1, GLCCI1, SLC1A2, NEU1, SERPINE2, AC096536.2, KLLN, ISCA1, CDK8, ACKR2, ZNF558, TSHZ3, GLB1, KLHL27, ADH6, TSG101, TPM3, MTATP6P30, SYMPK, ZRSR2, ENSG00000239281,
LOC105372165, NCOA1, ENSG00000267446, POLM, REEP4, ENSG00000243593, ENSG00000272734, NUMA1, KAT8, DCLRE1C, AC010105.1, VWA3B, FAM149B1, ENSG00000272282, ENSG00000273217, RNU7-52P, ZFAND2A, ENSG00000276535, SNX31, ZNF384, GRID1-AS1, TNFAIP3, RBM12B-DT, ENSG00000228231, MYH7B,
DPY30, KLHDC10, LINC02175, EIF2B3, AL691403.2, ZNF844, YWHAQP10, VPS11, NCK1, MIR7974, SCAP, LINC01762, ENSG00000282995, LRRC14B, DMRT2, ENSG00000224086, SNX10, HNRNPA3, ENSG00000230385, THAP9-AS1, PER2, NRARP, NFS1, COL7A1, RN7SL156P,
MCM3AP, CDC37L1-DT, PCNX4-DT, PC, SYN1, AC139530.1, CZIB, SLC9A9, SACK1H, MYZAP, IFNAR1, TMEM205, GNAT1, ENSG00000272273, WDR12, ENSG00000278982, SOWAHC, PUS7, ENSG00000264527, SMARCA4, BBS4, SH3RF3, DMTF1, CCDC178, ENSG00000225981,
SNX8, LINC00880, ZBTB35, AL732314.6, FASTKD3, DOLK, CCNL2, CDR2L, SLC22A7, PKP2, ACP5, PASK, NAE1, EGFLAM-AS4, KHK, PLS1, ENSG00000258404, KIR3DX1, GJB1, CNOT8, NMT1, BMPR1B, GFI1, ATP5PF, KASH5,
SEMA4G, ABCA3, MOCS3, ZEB1, RNA5S6, DNAJB9, SMIM36, SYDE2, RNU6-858P, OSBPL10, MTX1, CHRNB4, SLC16A5, HMGXB3, FBL, NDUFA11, ENSG00000278830, NGDN, AL354950.2, SECTM1, KCTD3, BTBD8, ING5, RARS2, MIR1302-4,
IRF2, PRKAG1, ST8SIA5-DT, RN7SL253P, PDIA2, RNU4-13P, MYH4, COXFA4, MRPS31P5, PSMC3, GALK1, ABCC13, AC104662.2, CHCHD2P5, RASA3, LOC124900263, TBXAS1, SLC43A3, EEF2KMT, POLE, RPL13, CSF3R, MLX, MT-TL1, CCDC144CP,
TDRD10, IGLV5-48, FXYD3, PDZK1, HYCC2, FBXL12, ENSG00000260213, AC023794.5, SCD, PSEN2, PRKAG2, CCDC163, DSN1, COL1A2, IFT122, PKD1P6, LINC00941, SLC2A5, ENSG00000279354, ENSG00000181135, ANKEF1, CENPU, ENSG00000249175, P3H1, STAG3L4,
ENSG00000227398, UBALD1, LRRC38, PLXNA2, MT-TH, NKAPP1, SLITRK3, AL603962.1, ENSG00000219491, AC026336.3, PELO, ENSG00000233766, SNORD101, FNBP1, GLT8D1, MT-ND6, FSIP2, ADGRF3, AL359636.2, COX7CP3, RSPH3, SLC60A2-DT, GABRR2, AC137834.2, GSS,
SNORC, ENSG00000279824, AC003681.1, RNA5SP194, AMOTL2, RNF220, RNU6-2, USP32, CALM3, ENSG00000254552, MIR7-3HG, LYLDT1, AC004917.1, POFUT1, LINC01770, ZNF542P, SLC8B1, CHST11, CTH, CDH17, RNU6-410P, SNX2, SEC11A, CAPN7, TTC23L-AS1,
ARFRP1, ENSG00000279497, PTPA, ENSG00000267335, ENSG00000245910, ENSG00000235610, LDAH, CRTAM, ENSG00000269181, GOT1, ENSG00000225969, ENSG00000237522, RALYL, TUFT1, DENND6A-DT, MRPL20-AS1, AK5, C2, TTC8, AC025271.3, RAB40B, ENSG00000214425, CLLU1-AS1, ENSG00000265401, TMCO4,
IRF6, SP140, SEZ6, RNU5E-1, ENSG00000273265, SLA, MAGI3, ASPSCR1, RAD52, CHD1L, PLD2, TNK2, USP8, FOXJ3, ENSG00000250914, STK32B, OR51B6, RN7SL271P, CSMD1, SLC26A3, ALPI, ST18-AS3, HBP1, AC104564.3, SH3KBP1,
CRK, AC007953.1, EIF4ENIF1, RMND5A, BRD9, ORC2, C1GALT1, DGAT2, SEC14L1, BCL7A, ENSG00000229213, ENSG00000270160, ENSG00000227028, CCDC7, MYCBP2, MAP2K3, ENSG00000269786, RARA, ZNF740, ANGPT1, NDUFB8, CDH1, CKLF-CMTM1, GINS3, HDAC7,
MCIDAS, AC011509.1, EPS15L1, LRRCC1, MIR142HG, RAC1, ENSG00000254678, RCOR3, NAGPA-AS1, IQSEC3, SELENOH, ZC3HAV1L, PAFAH1B1, NRBP2, FUT6, AL161937.1, LAPTM4A, LBP, RCC1, MT-ND4, ENSG00000248996, PPIF, ENSG00000254798, RNU6-108P, PKD1-AS1,
SNORA63B, LOC124903398, PXDN, LAMTOR3, EPHB4, DNPEP-AS1, ENSG00000272523, NDUFV1-DT, LINC02133, MIR3663, NCOA3, CSF1, HBEGF, DPF1, SLC46A2, WDPCP, SLAIN2, TSC2, BAG1, MEN1, GTF2H5, DMAC2L, MSH2, PMS2P3, LINC02429,
ENSG00000267598, ZDHHC8, AC004839.2, ENSG00000213153, ENSG00000245330, OARD1, ID2-AS1, RNF141, FLT3LG, ATP6AP1, COCH-AS1, LOC100289230, MT-TN, CCDC146, KLK6, LINC00908, ATP6V0B, SNCA, TMEM167B, FOXP4, AL353708.1, RNU6-793P, PIAS1, ZSWIM8, SYT17,
RNU1-34P, USP53, ENSG00000260371, RASGRF1, ENSG00000227241, AL512380.2, ATP5ME, TTPAL, MATCAP1, VRK3, LINC02236, C6orf136, TAF1, ENSG00000232298, CLDN5, SNTB1, NFRKB, RNU7-66P, KLHL42, EMP3, RN7SL45P, ENSG00000204860, PLOD2, LOC124900436, MAN1A1,
RESF1, SLC38A2, RNU4-16P, DNALI1, GUF1, HOXB9, FPGT-TNNI3K, BBLN, GUSBP5, RPL7, TAPBPL, ILF3, AC005746.1, CASC16, ENSG00000276586, AGO3, FAM168B, ENSG00000278813, LINC02075, ENSG00000248807, WDR11, AC135178.4, EBF2, SUGT1, TOB1,
GSTP1, NOP2, BASP1, KCNE2, LINC02458, MTCO1P42, ENSG00000258999, PHTF1, NARF-AS2, PUF60, SRRT, ENSG00000223528, TESPA1, PTPN6, PPP1R7, FAM110A, COPS8, ENSG00000222174, PPP1R14D, MAPKAPK3, PDZRN3, AL355314.1, ENSG00000253493, AC100778.3, NR1H2,
ENSG00000228236, ACTN3, MYO9B, FMNL2, NME7, LNCATV, TLCD5, GAMT, RPAP2, DEGS2, SNX30, TBC1D16, HLA-V, TOB2, RAB11FIP5, KIF26A, ASIC2, RGSL1, ENSG00000246889, LOC105370791, TWF2, ENSG00000237643, ODF2L, FBXW7, AC103952.1,
WBP4, LPIN2, PIM3, PITPNC1, MELTF-AS1, EIF4A1, RAB2A, TRBJ1-1, KCTD13, ENSG00000274293, B4GALT7, MIR548AZ, ANAPC10, RGS3, AL133297.1, PHACTR2, TMTC4, ENSG00000260342, RNU6-765P, POLR2J4, MT-ND4L, AC092653.1, MIPEPP3, CAMK2N1, PSCA,
PPP3R1, ABHD5, ADARB2, AL357314.1, CASK, FTSJ1, RAPGEFL1, SUGP1, VTRNA1-1, NTMT2, XPR1, AL121760.1, KMT2A, IDH3B, D2HGDH, MTMR12, ENSG00000251003, B3GALT4, FAM86C1P, MARCHF2, SNORA74D, APBB2, ENSG00000283155, AL355816.2, CWC22,
ATL3, LINC02873, AC007349.2, SRSF5, AC024361.3, APH1B, RN7SL292P, PSMD6, RPS6KA2, TMEM248, CSNK1E, RPS18, IKBIP, ODF2, EP400P1, PRANCR, GALNT12, FAU, ENSG00000241350, MRI1, XAB2, ENSG00000231137, UBE3B, OTUD7B, ZNF692,
AL441943.2, ENSG00000203804, DNAAF19, UBA6-DT, TSPEAR, MSMO1, TBL2, AL135818.1, ENSG00000250229, ETNK1, IGLC6, ATP7A, SHBG, VPS26B, ING2-DT, FGD6, MDM2, CDK5RAP3P1, STAC, ENSG00000248161, SCPEP1, ENSG00000278987, AC061709.2, FAM222B, SLC2A11,
PPP1R15A, SPCS1, NAP1L4P3, BTBD10, PSG3, CLYBL, LOC100128362, CDCA3, LINC00163, MIR4999, ME2, ENSG00000224479, TK1, SMG6, MANEA-DT, ENSG00000271538, BCL10, NR2F2-AS1, AC005256.1, RNU6-1055P, MLLT1, WARS2, LILRB3, LRMDA, POP5,
OOEP, HCP5, ENSG00000249846, SRSF7, WIPI2, ARPP21, NPHS1, LRIG3-DT, CARD10, ENSG00000214145, ENSG00000258311, BRCA2, RPS2P8, ELMO3, MPC2, PLCXD1, ENSG00000245281, MRRF, SLC31A2, AL138762.1, Z99572.1, ZNF394, POLB, CYBC1, DCAF6,
CCDC183-AS1, ENSG00000276100, COL5A2, KIAA1217, THBS3-AS1, RRP12, ADH5, ENSG00000196096, AL662889.1, TLR2, STARD9, PDCD2P1, ENSG00000225675, ENSG00000233105, ENSG00000279048, FAM171B, ENSG00000240063, OR52K3P, HAPLN4, BSCL2, AGTPBP1, MTND6P4, ENSG00000246877, PHLPP2, SATB1,
SYCP2L, DENND6A, AC005523.1, PAX8, RNA5SP110, GNAI3, PRICKLE3, LRRC7, AL160408.2, ENSG00000229539, STK17B, AP000892.1, SPAG1, FBXW4, GTF3A, MIR4324, HK2, PPA2, SNORA19, TDRD6, SLC35A4, KCNH1, ZNF318, RN7SL478P, PHIP,
TAS2R15P, ADD3-AS1, MIR3133, ENSG00000270413, TACR1-AS1, FLNC-AS1, MGAT1, AGA, ADAMTS9, SOCS2-AS1, PPP1R2, SNX1, NDRG1, ENSG00000233058, GFUS, SEPTIN2, AC068025.2, ATXN7L2, CYP1B1, ENSG00000237882, RNU1-136P, ENSG00000267706, ENSG00000249240, CTRC, LINC01307,
AC105345.1, PPP3CB-AS1, TTC38, FECH, SLC9A8, ENSG00000225356, VPS41, GAB1, LOC105375448, MINDY2-DT, ASCL2, AC078850.2, POP1, ENSG00000279885, ARMC9, NDUFV2, ADD3, DNASE1, ENO1-AS1, GAPDHP34, RALY, FIGNL1, ENSG00000259581, SNORD58B, HYCC1,
ENSG00000166848, LAMP1, PTPN2, ENSG00000279117, ENSG00000240667, WDSUB1, LEPR, PRORP, ENSG00000261220, ENSG00000253379, CCDC86, MAIP1, ESYT1, RN7SL832P, ERC2, AC063976.1, CHRNB3, DRC3, CUL4A, RNU6-117P, ATF6B, GOLM2, PSKH1, XYLB, AC023034.2,
AL133268.3, LINC02482, LACTB2, FCF1P3, GLB1L2, ENSG00000229288, SNORD54, DDHD1-DT, MARCHF8, TMEM245, ENSG00000279005, SNHG32, PLA2G12A, LINC01537, ADSS1, CTDNEP1, MAPK14, LOC124905170, NUP58, ACSL3, MBOAT2, BABAM1, H4C16, ENSG00000270434, MAP3K5,
RNU6-38P, SP3, PROSER2, ENSG00000276945, RCL1, KANSL1, PPP1R15B, CD27-AS1, PTPN21, IRAK2, LRRC9, ENSG00000228737, ENSG00000217261, ADCY6, MINPP1, CNN1, IPMK, ZSCAN16-AS1, MTCO2P32, STK35, APEX1, AC023510.1, AC002551.1, ACOX2, MOK,
PHYHD1, ETF1, SACS, RGS22, SBF2, KLHL18, TJP3, SNRPA1-DT, FUOM, RPL23AP37, BZW2, RPA1, ABCA6, JADE2, RNU7-26P, AC006581.2, RBL2, QRFPR, MARCHF4, ENSG00000261595, VAT1L, HSPBAP1, AC016957.2, PPM1J, UBA1,
DPY19L2P3, PCP4L1, AC024267.6, LINC00467, EFCAB6-DT, AREG, ABCB6, CREBBP, DNAJC14, CPT1B, HMGA2, ENSG00000279946, BCKDHA, SLC2A6, ERC1, RNU6-755P, FAM110C, SNHG16, ALDH1A3, SNORD116-13, NFE2L1, RGS19, AL161640.1, PHF5A, GNL1,
FADS3, WDFY3-AS2, BAZ2A, AC010551.3, H2AC15, MT-TD, GMPS, CYB5R4, KLHDC1, REEP5, SYNCRIP, TIE1, LINC00589, GDPGP1, LOC105371508, CNKSR1, NSFL1C, HLCS, AC087277.2, FLII, HSF2BP, AL049775.2, CFAP47, MEF2D, UCHL1-DT,
RPS4XP16, GJB7, ZNF574, ARF1, LZTFL1, ENSG00000251396, MEX3C, AC127002.2, PPM1G, SLCO3A1, PDIA5, JAG1, DIAPH1, ENSG00000274409, MTRES1, AC027644.3, PARP8, ENSG00000257113, ENSG00000280225, IMPACT, COMMD2, RNY4, SPTLC1, FLVCR1, CATSPERE,
USP15, MITF, ENSG00000276428, PAK1IP1, CRPPA-AS1, MPHOSPH10, ENSG00000243766, MAPK12, MRPL15, CDV3, HAUS6P1, LOC124900339, SYF2, TMPO-AS1, CLIP4, SF3B3, LOC124900193, CAGE1, UBQLN1-AS1, SLC27A2, DYNC1H1, RNA5SP471, ENSG00000261227, C6, ENSG00000280129,
MIR193B, MOXD1, ATG4C, GNAI1, CD59, ENSG00000258288, ZNF827, TXNIP, JAM2, C1QBP, FAM43A, LINC02579, COXFA4L2, SZRD1, PPP2R3B, PUM2, ORMDL1, RNU6-813P, PACSIN3, SEC16A, ENSG00000243116, AC134312.1, MIR924HG, AL359237.1, MAP2K2,
AC087280.2, ZNF260, IER3, ITGA2, GNAO1, SAMTOR, POPDC2, ARHGEF10L, ENSG00000248785, ZFYVE28, ENSG00000260664, VTN, LINC02026, AC025465.4, ENSG00000253468, PSRC1, AGBL4, TRAPPC11, LRCH4, CSN1S1, TIPE1, TMEM17, SENP8, SLC16A7, RIOK3,
AP000944.1, SEMA6A, GNA13, ENSG00000177738, LINC01436, FAM114A2, AC022364.1, FOXN4, DNAH7, C16orf95-DT, AC114912.1, TMC8, BCL2L11, ENSG00000261886, SPATA13, GRID2, AC104237.3, IRF2BP1, C10orf120, FAHD1, CZIB-DT, LAMTOR4, SUB1, VPS13B-DT, USP22,
ERCC5, ENSG00000184523, AARD, STAT5A, ENSG00000227540, PPP1R9A, SEPTIN7-DT, LINC02240, ENSG00000218980, SH3TC1, BNIP1, MAPK6-DT, B4GALT3, AC079447.1, RPS25, ENSG00000258205, AC006305.1, CNDP1, CREB3, SLC12A9-AS1, GNA11, ENSG00000229672, NECTIN4, MAGI2, CPA6,
CABLES2, EMP2, SOX9-AS1, KIF11, EEF1A2, FZR1, IGSF1, CRTC2, AC100797.1, NCOA5, APRT, ZNF146, NOS3, IRX6, AL365258.1, DUXB, PARAIL, AC026368.1, ZCCHC14, TBCCD1, TAX1BP1-AS1, LRP4-AS1, ENSG00000272741, FBXL18, LOC124904363,
SUZ12, MIR152, BRD4, ALDH2, LOC124903031, HIRIP3, SNORA50C, TTYH1, ENSG00000253120, AC005823.1, SNAPC2, FTL, TRPC1, ENSG00000264630, GPI, ENSG00000281676, ENSG00000233483, ABCF2, ENSG00000282885, PLSCR3, AL512283.1, UBE2Z, MMP24OS, TMOD3, CFAP300,
GLG1, THOC6, RAVER2, RER1, MELK, ZXDC, GSE1, PAXIP1, ENSG00000281010, TSPAN33, RNU6-812P, TSFM, A2ML1, NEK11, AL033528.2, TYRP1, CPNE1, AL355300.1, ASH2L, ACTG1P21, ENSG00000272772, ENSG00000230671, AC007834.1, PREB, LINC02123,
CXXC5, ENSG00000279255, AC009119.2, ENSG00000145979, RASL10A, FAM3A, ENSG00000280326, SF3A1, UQCRQ, MFSD2A, EGF, FAM193B, OR2B7P, DYNC1I2, FKBP9, TMEM121, PPP4R2, ENSG00000268267, FAAP20, ENSG00000227036, RNA5SP267, MARCHF9, ENSG00000235532, MTERF4, BTBD16,
ENSG00000227179, ADRA1A, MPST, ENSG00000261232, HOXA-AS3, USB1, ADRM1, PLS3, ARF6, ENSG00000159216, HCN1, ADAMTSL5, PPFIA1, MTHFD1, ZBTB21, LINC01227, VPS50, PHTF2, MED21, MPHOSPH8, ENSG00000279703, MIR3142HG, PKP1, MTND2P15, IER3IP1,
RPL19P8, ZNF790-AS1, NOS2, FAT1, ENSG00000265888, C6orf89, NACC2, ENSG00000215263, ENSG00000197943, FAM120B, ENSG00000253913, EHMT1, UHRF1, SPEN, DYNC2H1, ENSG00000259675, TRIM3, SNAP29, MIR4505, BAG5, LOC100420534, CHMP5, ENSG00000258790, ARF5, LHX6,
RPUSD4, LOC390332, IFT56, PSMD5, ZMYM6, ZNF319, ZSWIM7, ZNF777, PLXNB2, LTB4R, MFAP1, LINC02800, EFNA4, LINC02064, PSMF1, RPS7P11, AC131212.1, NRBF2, ITPR1, RBBP5, CCR5AS, FOXO3, ANXA13, TIPRL, ENSG00000225173,
VAMP3, DLAT, AC022511.1, IL10RB, C2orf42, ENC1, CELF3, EFTUD2, ENSG00000260170, SYCE2, GALNT6, ADNP, ZCCHC2, NFYA, SAP30BP, ENSG00000272647, PLIN2, AC217774.2, GAREM2, ENSG00000282827, MIR3159, SLC35F5, MSH5, ANKRD13C-DT, ROPN1L,
TRMT112, ENSG00000225205, MEAK7, ENSG00000279310, MAU2, LINC02022, MACROD1, LOC100422398, ENSG00000273234, KLHL26, GDE1, BYSL, VWA1, CNKSR2, DAOA, HEBP2, ENSG00000254119, ROR2, MIR194-1, CHAD, AC090044.1, AOX1, PHF1, TMPPE, ADAM10,
PAQR9, CDK9, ENSG00000258647, CPT1A, ENSG00000272195, PRDX1, ENSG00000269859, TASOR2, STK17A, ADGRL2, PCNT, ARF4, TMEM255A, MSL3P1, INTS12, TRIM14, IFITM10, AC022034.4, RNU4-85P, FGD4, EEPD1, ZNF302, PAPSS1, KLHL7, TRPC3
